Organism: Mus musculus
Source: miEAA, miRWalk GO mature

microRNAs (9):
mmu-miR-1a-3p, mmu-miR-221-3p, mmu-miR-9-5p, mmu-miR-223-3p, mmu-miR-24-3p, mmu-miR-324-3p, mmu-miR-7b-5p, mmu-miR-19b-3p, mmu-miR-17-5p

microRNA set: GO0051020 gtpase binding
